Translocase of outer mitochondrial membrane complex subunits (TOMM-C)
Drosophila melanogaster, FlyBase gene groups

Identifier: FBgg0001898
Parent terms: subgroup of Mitochondrial protein transport system (MPT)
Child terms with annotated genes: Translocase of outer mitochondrial membrane complex - testis-specific variant (TOMM-T) (7); Translocase of outer mitochondrial membrane complex (TOMM) (7); Uncharacterized tom40 paralog (TOMM-U40) (1)

Translocase of outer mitochondrial membrane complex - testis-specific variant (TOMM-T) (7):
CG32267, Tom7, tomboy20, tomboy40, CG34200, mge, Tom70

Translocase of outer mitochondrial membrane complex (TOMM) (7):
CG32267, CG34200, mge, Tom20, Tom40, Tom7, Tom70

Uncharacterized tom40 paralog (TOMM-U40) (1):
CG4520
